AS10
Caenorhabditis elegans, WormBase anatomy annotations

Ventral cord motor neuron, innervates dorsal muscles, no ventral counterpart

Identifier: WBbt:0003906
Parent terms: is a ventral cord neuron; is a AS neuron

Genes expressed here (12):
- ace-2 (Carboxylic ester hydrolase): WBPaper00049020
- cho-1 (High-affinity choline transporter 1): WBPaper00049020 | enriched, WBPaper00061651
- lin-39 (Homeobox protein lin-39): WBPaper00059042 | enriched, WBPaper00061651
- lin-41 (Protein lin-41): WBPaper00061922
- mab-5 (Homeobox protein mab-5): WBPaper00060123; WBPaper00062521 | enriched, WBPaper00066550
- nmgp-1 (Neuronal Membrane GlycoProtein): WBPaper00062210
- unc-17 (Vesicular acetylcholine transporter unc-17): WBPaper00049020 | enriched, WBPaper00061651
- unc-53 (Adapter protein unc-53;Calponin-homology (CH) domain-containing protein): WBPaper00005353 | enriched, WBPaper00061651
- unc-55 (Nuclear hormone receptor unc-55): WBPaper00041941
- unc-62 (Homeobox protein unc-62): WBPaper00060123 | enriched, WBPaper00061651
- unc-8 (Degenerin unc-8): WBPaper00060815
- zag-1 (Zinc finger E-box-binding homeobox protein zag-1): WBPaper00060123 | enriched, WBPaper00066550

Genes expressed here: WBPaper00060123 (18):
ceh-44, ceh-89, nsy-7, ceh-41, ceh-82, ceh-100, unc-4, ceh-39, ceh-48, ceh-18, ceh-74, ceh-58, ceh-38, ceh-88, zfh-2, ceh-21, ceh-20, ceh-30

Genes expressed here: enriched, WBPaper00061651 (72):
- acr-14 (AcetylCholine Receptor)
- acr-2 (Acetylcholine receptor subunit beta-type acr-2)
- aqp-2 (Aquaporin-9)
- C13A2.12 (Trichohyalin)
- C26D10.6 (G protein)
- cle-1 (Collagen alpha-1(XVIII) chain;Endostatin domain-containing protein;Fibronectin type-III domain-containing protein)
- cmd-1 (Calmodulin;EF-hand domain-containing protein)
- cpna-5 (Copine family protein 5)
- eat-6 (Sodium/potassium-transporting ATPase subunit alpha)
- elt-1 (GATA-type domain-containing protein;Transcription factor elt-1)
- exc-7 (RRM domain-containing protein)
- F13E9.11 (uncharacterized protein)
- F22F1.2 (non-specific serine/threonine protein kinase)
- F28E10.1 (BZIP_Maf domain-containing protein;Flocculation protein FLO11-like;IF rod domain-containing protein;Muscle M-line assembly protein unc-89;Titin;Titin-like;Transposase)
- F38B6.6 (Protein O-mannosyl-transferase F38B6.6)
- F43C9.2 (Calmodulin;EF-hand domain-containing protein)
- F46C5.2 (uncharacterized protein)
- F53F8.6 (uncharacterized protein)
- F57A8.1 (Protein TSSC4)
- frm-1 (Moesin/ezrin/radixin homolog 1)
- gbb-2 (Gamma-aminobutyric acid type B receptor subunit 2)
- gpd-2 (Glyceraldehyde-3-phosphate dehydrogenase 2)
- hecw-1 (E3 ubiquitin-protein ligase hecw-1)
- hil-2 (Histone H1.2)
- his-24 (Histone 24)
- his-62 (putative histone H2B 4)
- K07C11.7 (Calcineurin-like phosphoesterase domain-containing protein;UPF0046 protein K07C11.7)
- K09E4.4 (Alpha-N-acetylglucosaminidase)
- K09F6.10 (DNA-directed DNA polymerase)
- K09F6.13 (Nuclear receptor domain-containing protein)
- K09F6.9 (Major sperm protein)
- lep-5 (ncRNA)
- lfi-1 (Rootletin-like coiled-coil domain-containing protein)
- lin-42 (PAS domain-containing protein;Period protein homolog lin-42)
- linc-25 (ncRNA)
- lntl-1 (LIN-24 (Twenty-four) Like)
- lron-14 (eLRR (extracellular Leucine-Rich Repeat) ONly)
- mab-9 (T-box protein 12)
- madd-4 (Protein madd-4)
- ND6 (NADH dehydrogenase subunit 6)
- nlr-1 (Neurexin like receptor 1)
- odr-2 (Homolog of Odr-2 (Two);Protein quiver;Protein sleepless)
- oig-5 (Ig-like domain-containing protein)
- rab-3 (Ras-related protein Rab-3)
- rol-6 (Cuticle collagen rol-6)
- rplp-0 (Large ribosomal subunit protein uL10)
- rrn-3.1 (26S ribosomal RNA)
- sax-7 (Fibronectin type-III domain-containing protein;Neuroglian)
- sng-1 (Synaptogyrin homolog 1)
- snt-1 (C2 domain-containing protein;Synaptotagmin-1)
- spc-1 (Spectrin alpha chain)
- sup-1 (Protein SUP-1)
- T10B5.4 (N-acetyltransferase domain-containing protein;aralkylamine N-acetyltransferase)
- tba-1 (Tubulin alpha chain)
- tbb-2 (Tubulin beta-2 chain)
- tpan-1 (Antitoxin)
- tsp-7 (Tetraspanin)
- twk-13 (Potassium channel domain-containing protein)
- twk-30 (Fibronectin type-III domain-containing protein)
- twk-43 (Potassium channel domain-containing protein)
- unc-3 (Transcription factor unc-3)
- unc-44 (AO66 ankyrin;Ankyrin-2;Trans-sialidase;UNC-44;ZU5 domain-containing protein)
- unc-54 (Myosin-4)
- unc-70 (Spectrin beta chain)
- unc-77 (Sodium leak channel NALCN)
- unc-80 (Protein unc-80)
- W05E10.5 (GATA zinc finger domain-containing protein 14-like)
- Y53F4B.45 (ncRNA)
- ZK742.6 (uncharacterized protein)
- ZK757.2 (uncharacterized protein)
- zyx-1 (Zyxin)
- zzz-1 (G-protein coupled receptors family 1 profile domain-containing protein)

Genes expressed here: enriched, WBPaper00061651; WBPaper00066550 (9):
- F47D12.3 (BTB/POZ domain-containing protein)
- C08G9.1 (Activin_recp domain-containing protein)
- twk-7 (TWiK family of potassium channels protein 7)
- nlp-21 (Neuropeptide-Like Protein)
- npr-2 (G-protein coupled receptors family 1 profile domain-containing protein)
- mig-1 (Frizzled-4)
- nlp-9 (Neuropeptide-Like Protein)
- acs-2 (Medium-chain acyl-CoA ligase ACSF2, mitochondrial)
- nssp-78 (Accessory protein 7b;Zf-C5HC2 domain-containing protein)

Genes expressed here: enriched, WBPaper00066550 (71):
lis-1 acr-20 gtnt-51 F46C5.4 lin-17 T13H5.1 Y119C1B.3 pry-1 F54E4.4 F54F12.2 lgc-47 tig-2 lgc-4 smp-1 jnk-1 F09F9.5 R07D5.2 rhgf-2 DH11.5 T03G6.3 hsp-25 nep-21 twf-2 nssp-57 seb-3
unc-5 tns-1 ccep-135 frpr-21 abts-3 R10E11.5 cest-19 inx-1 ZK652.8 F42C5.9 unc-13 ZK1073.2 casy-1 insc-1 T19C3.3 ser-6 let-756 kvs-1 T24F1.4 ZK622.5 lgc-39 mec-12 lmd-3 ZK673.11 rmd-2
nlp-11 F15G9.6 Y47D3B.12 cal-2 nlp-7 F31F7.2 sto-6 mig-15 lim-9 syg-2 rfip-1 T07F12.4 nanp-1 Y47A7.2 npr-30 T28D6.5 gopc-1 lron-3 dmsr-1 gnrr-2 bar-1
